Organism: Homo sapiens
Source: Enrichr library Rummagene kinases
Set type: gene sets mined from supplementary tables of open-access papers
Resource: https://rummagene.com/

Genes (45):
ASXL2 BCL10 BRCA2 CCND3 CDK4 CIC COP1 CYLD CYP2B6 DROSHA EPCAM ERRFI1 FANCE FGF6 FRS2 GGH GNAS H3C13 H3C14 H3C15 HNF1A IKZF1 JAK2 KMT2B MAF
MDC1 MSH2 MYD88 NOTCH3 NUTM1 PDGFRA PIK3R2 PPP2R2A PTP4A1 RAD51C RTEL1 SETD2 SMARCB1 SPTA1 TAF1 TAF1L TMEM127 TP53 TYRO3 ZBTB2

Set: PMC9761125-atm-10-22-1246-supplementary.pdf-1-AKT3 AKT3
Study: PMC9761125
